microRNA set: regulation of behavior
Species: Homo sapiens
Database: miEAA, miRPathDB GO Biological process mature

microRNAs (3):
hsa-miR-223-3p, hsa-miR-125a-5p, hsa-miR-4700-5p
